Organism: Homo sapiens
Source: Alliance of Genome Resources disease annotations
Evidence codes: IAGP association of genotype and phenotype

Associated genes (1):
- PAN2 (poly(A) specific ribonuclease subunit PAN2): implicated, IAGP

Disease: developmental delay with variable cardiac and renal congenital anomalies and dysmorphic facies
An autosomal recessive intellectual developmental disorder characterized by congenital anomalies that mainly affect the cardiac and/or renal systems, dysmorphic craniofacial features apparent from birth, and mild to moderate neurodevelopmental delay, usually with hypotonia, delayed walking, impaired intellectual development, and poor speech acquisition, that has material basis in homozygous mutation in the PAN2 gene on chromosome 12q13.
Identifier: DOID:0070712
Synonyms: DEDCRF; DEVELOPMENTAL DELAY WITH VARIABLE CARDIAC AND RENAL CONGENITAL ANOMALIES AND DYSMORPHIC FACIES
Parent terms: is a autosomal recessive intellectual developmental disorder
